Organism: Rattus norvegicus
Source: Gene Ontology annotations
Aspect: biological process
Evidence codes: IEA electronic annotation; ISO sequence orthology; ISS sequence or structural similarity

Genes annotated directly (4):
- Fgfr2 (fibroblast growth factor receptor 2): acts upstream of or within, ISO
- Id2 (inhibitor of DNA binding 2): involved in, ISS; ISO
- Pitx2 (paired-like homeodomain 2): acts upstream of or within, ISO
- Sox17 (SRY-box transcription factor 17): involved in, IEA; ISO

GO term: endodermal digestive tract morphogenesis
The process in which the anatomical structures of the endodermal digestive tract are generated and organized. The endodermal digestive tract includes those portions of the digestive tract that are derived from endoderm.
Identifier: GO:0061031
Parent terms: is a digestive tract morphogenesis
